FAM135B (Homo sapiens): relations recorded in curated interaction databases

FAM135B interacts with ATG9A (BioGRID) [PMID 34369648]; BAG6 (IntAct) [PMID 32814053]; CASP6 (IntAct) [PMID 32814053]; DNALI1 (IntAct) [PMID 32814053]; FYN (BioGRID) [PMID 33961781]; HSPB1 (IntAct) [PMID 32814053]; ICAM5 (IntAct) [PMID 32814053]; KAT5 (IntAct/BioGRID/HPRD) [PMID 16169070]; KIF1B (IntAct) [PMID 32814053]; KLF11 (IntAct) [PMID 32814053]; LAMP2 (IntAct) [PMID 32814053]; MAPK3 (IntAct) [PMID 32814053]; NDUFS1 (IntAct) [PMID 32814053]; PRPF40A (IntAct) [PMID 32814053]; RAN (IntAct) [PMID 32814053]; STK26 (BioGRID) [PMID 33961781]; TTR (IntAct) [PMID 32814053]; WFS1 (IntAct) [PMID 32814053]; ZDHHC17 (IntAct/BioGRID) [PMID 24705354, 26186194, 28514442, 33961781].